Relations of Homo sapiens TNS2 in MSigDB transcription factor motif sets, through Pathway Commons

TNS2 has its expression controlled by AR; ATF2; CDC5L; CEBPA; CEBPD; EBF2; ELF2; ETS1; ETS2; ETV7; FOXF2; GABPA; GABPB2; HLF; IL10; MAZ; MEIS1; MYB; NFIL3; NHLH1; NR3C1; OR5I1; PGR; RFX1; SMAD1.
TNS2 has its expression controlled by SMAD4; SOX9; SPZ1; STAT5A; STAT5B; TEAD1; TFCP2; TGIF1.